ZNF878 (zinc finger protein 878)
Homo sapiens, ChEA3 tissue library, innate immunity

Content: genes co-expressed with the factor in samples of this tissue

Co-expressed genes (300):
RPSAP44, IQUB, MYH8, LIN52, MRPS31P2, TRIM75, ANKRD31, FNDC7, WASHC2A, STAG1, NPY1R, GOLGA6A, PCF11, IGBP1P4, RP11-15H20.8, PTP4A2P1, POLR2A, GRIN2C, DCAF4L1, NUTM2F, DNAJA1, CYP2U1, RP11-35N6.6, RP11-20L24.1, HNRNPCP1,
HMGB1P20, CREBRF, GAGE10, WASHC2C, TUFT1, MYH2, RP11-2C24.5, CEP162, KRTAP5-1, PCDH19, TNFRSF10D, NAALAD2, C1orf116, ELOVL4, OOSP1, INTS2, AFF4, HSD11B2, SNAPC1, MRPS15P1, LVRN, HCG4, RPS15AP36, KLHL15, MTND4P26,
RP11-104H15.12, CDKL4, TRIM64EP, YTHDF3, PPM1D, BEND3P3, OR1R1, SLC25A31, WNT11, TPTE2, GET4, HRK, TRIM64, GHC-602D8.2, CFAP53, SIRT4, AL022345.10, PIWIL2, SPDYA, IRS4, HSPA4, SEPTIN2P1, KIR2DS3, HOMER2P2, IGKV2OR2-8,
RP11-345I18.6, IQCN, GLS2, HSFY3P, CTD-2666L21.1, LRRC66, RRAGC, RPS15AP3, SIRT1, ZNF211, EIF3A, LMTK2, GOLGA6B, AC125634.1, ZBTB11, PSPC1P1, AC007390.4, MUC17, GPR151, HMX2, RP11-447H19.4, AC006486.9, DNAH10, KLHL24, SLC25A52,
EIF4BP3, TRAJ20, ZNF721, PGBD4P1, TINCR, IGKV2OR2-2, ZNF534, IL17F, CUL3, IMPG1, C1DP2, ZNF730, ELOCP30, BPTF, RP11-398J16.1, TIMM17BP1, C2orf66, DMRTC1, RP11-16L9.1, RMND5A, CAMSAP3, IL12RB2, MRPS16P1, DMRTC1B, RP11-630I5.1,
LGR5, RP11-849F2.7, CFAP20, SOST, RP11-175I6.1, RP11-535E8.2, AC009494.3, MEX3C, SSXP10, RPSAP52, SBNO1, HAO2, POU1F1, MSX2, CTRB2, MTND4P9, MTND2P2, TIGD3, RP11-90O23.1, MTND3P10, SRD5A2, GAL3ST1, RP11-579O24.1, RP11-304C12.4, ANKRD26P1,
MARK2P9, BAAT, RNASEH1P1, ZNF367, NPIPB7, NACA2, CYP4Z2P, MTCO3P43, RP11-428G5.4, RP11-81H14.4, GZMH, CCT7P2, RP11-73E17.3, AK3P3, SERPINA5, MSX2P1, RP11-432B6.3, HNRNPA1P19, AF186192.5, MTND4LP22, COX6CP14, RPL23AP92, RP11-815I9.5, AC018804.6, VN1R67P,
ATP6V0E1P3, RP11-589C21.2, ACTRT1, SPDYE14, RP1-197J16.1, AMELX, OR2H4P, RP11-511B7.1, NF1P11, PHACTR2P1, TRAJ3, IGHV3-57, CH17-212P11.4, TRAJ4, MTND1P32, ERVFRD-3, RP5-967N21.7, RP11-111F5.6, TVP23BP1, RPS4XP10, SLC6A19, KRTDAP, OMP, RP11-480G7.2, SFRP5,
MTND4LP14, BTBD6P1, RPL7P61, RP4-566D2.1, RP11-812E19.9, RP11-874G11.1, OR2AG2, ZKSCAN8P2, NOAZFP, RPS20P4, HMGN1P36, CTD-2323K18.2, OR1J1, ATP2A1, IGHV3OR16-8, NF1P6, RP11-325O24.2, TTC36, IL31, COX11P1, AHCYP3, RPL9P2, BMS1P21, DLX2, RP11-801G16.2,
RP11-216P16.6, RPS7P4, RP11-342F17.2, AC064850.4, ZNF322, U91328.2, MTND5P26, SNX16, IGHV1OR15-2, SNRPEP5, AC073410.1, NPIPB6, CTD-2503O16.1, ATP6V1C1, KANSL1, OR6E1P, MTND2P32, TEKT1, CDRT15P14, AC098614.1, AC010731.4, ZNF432, CCDC197, FNIP1, PLA2G12B,
HOXC13, AC008850.3, RRN3, FGF2, MAGEB17, RP11-101E5.7, OVGP1, TAFA1, OLFM5P, NPM1P5, GS1-309P15.3, ALOX12B, SPPL3, CNTF, MAP3K19, OIT3, FUBP1, OVOL3, IGKV2-24, YTHDF1, RPL23AP80, UCP1, RP11-548N1.1, RP11-123C21.1, KRT18P63,
IGFL3, MROH5, RPL7AP57, RPL17P26, ENTPD3, PLK2, KCTD8, LL22NC03-24A12.8, AC073052.1, CNOT7P1, ACTG1P17, PUM1, AP000648.6, TRAJ32, ARL5AP3, YTHDC1, NODAL, CYCSP32, AC104389.1, IGHV3-71, APOOP4, SAP130, TTC41P, TRAJ33, GLYR1
